# negative regulation of phosphate metabolic process

Organism: Danio rerio
Source: Gene Ontology annotations
Aspect: biological process
Evidence codes: IEA electronic annotation

Any process that stops, prevents, or reduces the frequency, rate or extent of the chemical reactions and pathways involving phosphates.

Genes annotated directly (1):
- epm2a (EPM2A glucan phosphatase, laforin): involved in, IEA

Further genes annotated to more specific terms (6):
zfyve28, aida, errfi1b, nanos3, rtraf, zgpat

Identifier: GO:0045936
Synonyms: down regulation of phosphate metabolic process; down-regulation of phosphate metabolic process; downregulation of phosphate metabolic process; negative regulation of phosphate metabolism
Parent terms: is a negative regulation of metabolic process
Regulates: negatively regulates phosphate-containing compound metabolic process
Child terms with annotated genes: negative regulation of phosphorylation (6)
